Set: Human parechovirus 4 3D
Species: Homo sapiens
Database: Enrichr library Virus-Host PPI P-HIPSTer 2020
Set type: human proteins that interact, or are predicted to interact, with a virus or viral protein
Resource: http://phipster.org/

Genes (43):
APP, ATM, B2M, BAG3, BRCA1, CD8A, CDK2, CUL1, DNAJA1, EGFR, ELAVL1, EP300, EZR, FN1, GRB2, GSK3B, HOXD8, ING2, MSN, NPM1, RB1, RBL2, SDHB, SFN, SIRT1,
SPTBN1, SQSTM1, SRC, STAT1, STAT3, SUMO1, TP53, TRIB3, TRIM28, UBC, VCAM1, VCP, YWHAB, YWHAE, YWHAG, YWHAH, YWHAQ, YWHAZ
